Compounds and their targets, DGIdb
Organism: Homo sapiens

INOLIMOMAB: IL2RA (inhibitor; ChEMBL, TTD)
LEUKOCYTE INTERLEUKIN: IL2RB (TTD)
BEMPEGALDESLEUKIN: IL2RB (agonist; GuideToPharmacology, TTD)
MIK-BETA-1: IL2RB (inhibitor; ChEMBL)
HUMIK-BETA-1: IL2RB (inhibitor; ChEMBL)
RECOMBINANT INTERLEUKIN-2: IL2RG (TdgClinicalTrial); IL2RA (TdgClinicalTrial); IL2RB (TdgClinicalTrial)
PEGENZILEUKIN: IL2RG (agonist; ChEMBL); IL2RB (agonist; ChEMBL)
RECOMBINANT HUMAN INTERLEUKIN-15: IL2RG (agonist; ChEMBL); IL2RB (agonist; ChEMBL); IL15RA (agonist; ChEMBL)
BASILIXIMAB: IL2RG (inhibitor; ChEMBL); IL2RB (inhibitor; ChEMBL); IL2RA (antibody, inhibitor; ChEMBL, GuideToPharmacology, TEND, TTD, TdgClinicalTrial)
VIXARELIMAB: IL31 (TTD); OSMR (inhibitor; ChEMBL)
NEMOLIZUMAB: IL31RA (antibody, inhibitor; ChEMBL, GuideToPharmacology)
ETOKIMAB: IL33 (binder; ChEMBL)
TORUDOKIMAB: IL33 (inhibitor; ChEMBL)
ITEPEKIMAB: IL33 (inhibitor; ChEMBL)
MAB92: IL36R (antibody; GuideToPharmacology)
CART-123 cells: IL3RA (TTD)
Autologous Anti-CD 123 CAR TCR/4-1BB-expressing T-lymphocytes: IL3RA (TTD)
CSL-362-AML: IL3RA (TTD)
Anti-CD123 CAR-T treatment: IL3RA (TTD)
CART123 cells: IL3RA (TTD)
Anti-CD123-CAR-transduced T cells: IL3RA (TTD)
CD123CAR-41BB-CD3zeta-EGFRt-expressing T cells: IL3RA (TTD)
CAR-T cells targeting CD123: IL3RA (TTD)
ANTI-CD123/CD3 BISPECIFIC ANTIBODY JNJ-63709178: IL3RA (TTD)
CD123-specific gene-engineered T cells: IL3RA (TTD)
AUTOLOGOUS CD123CAR-CD28-CD3ZETA-EGFRT-EXPRESSING T LYMPHOCYTES MB-102: IL3RA (TTD)
ANTI-CD123 CAR T CELLS PREPARATION: IL3RA (TTD)
IM23: IL3RA (TTD)
ALLOGENEIC CD123-SPECIFIC UNIVERSAL CAR123-EXPRESSING T-LYMPHOCYTES: IL3RA (TTD)
CD123/CLL1 CAR-T Cells: IL3RA (TTD); CLEC12A (TTD)
CSL 360: IL3RA (TdgClinicalTrial)
TAGRAXOFUSP-ERZS: IL3RA (binder; ChEMBL, TTD); EEF2 (inhibitor; ChEMBL); CSF2RB (TTD)
CSL-360: IL3RA (inhibitor; ChEMBL)
IL-4R: IL4 (TTD)
PASCOLIZUMAB: IL4 (inhibitor; ChEMBL, TTD)
ROMILKIMAB: IL4 (inhibitor; ChEMBL, TTD); IL13 (inhibitor; ChEMBL, TTD); IL4R (TTD)
PITRAKINRA: IL4R (PharmGKB)
Altrakincept: IL4R (TTD)
Aerovant: IL4R (TTD)
PRX-321: IL4R (TTD, TdgClinicalTrial)
